Organism: Xenopus laevis
Source: Gene Ontology annotations
Aspect: cellular component
Evidence codes: IEA electronic annotation; ISS sequence or structural similarity

Genes annotated directly (3):
- rad51.S (RAD51 recombinase S homeolog): located in, ISS
- fignl1.L (fidgetin-like 1 L homeolog): located in, ISS
- rad51.L (RAD51 recombinase L homeolog): located in, ISS

Genes annotated directly: located in, IEA (4):
- mcm2.S (minichromosome maintenance complex component 2 S homeolog)
- smarcb1.L (SWI/SNF related BAF chromatin remodeling complex subunit B1 L homeolog)
- smarcb1.S (SWI/SNF related BAF chromatin remodeling complex subunit B1 S homeolog)
- mcm2.L (minichromosome maintenance complex component 2 L homeolog)

Further genes annotated to more specific terms (56):
mcm6.2.L, rpa2.S, dhx9.L, ino80e.S, carm1.S, rpa1.L, mcm7.L, rad9a.L, syce2.L, lrwd1.L, hus1.L, pold3.L, mcrs1.S, pold1.L, zmcm3.L, pold2.L, orc3.S, cdc45.L, xpa.L, ruvbl2.L, mcm3.L, rad9b.L, pola1.S, prim2.S, chek1.S,
cpsf6.S, mcm5.L, ino80b.S, ino80.L, orc2.S, mcm4.L, slx1a.L, gins1.S, ccnb1ip1.L, pole2.L, nfrkb.L, mcm5.S, orc4.L, orc6.L, mcm7.S, mcrs1.L, rpa2.L, parp1.L, mcm4.S, ino80e.L, pole.L, shoc1.L, ruvbl1.S, slx4.L, rnf212b.L,
ing3.L, prim1.S, gins3.L, anp32e.L, sfr1.L, gins4.L

GO term: nuclear chromosome
A chromosome that encodes the nuclear genome and is found in the nucleus of a eukaryotic cell during the cell cycle phases when the nucleus is intact.
Identifier: GO:0000228
Parent terms: is a chromosome; part of nuclear lumen
Child terms with annotated genes: condensed nuclear chromosome (8); GINS complex (3); Swr1 complex (4); nuclear origin of replication recognition complex (5); perichromatin fibrils (2); epsilon DNA polymerase complex (2); Ino80 complex (7); Swi5-Sfr1 complex (1); Slx1-Slx4 complex (2); nuclear replication fork (12); CMG complex (14)
